# regulation of mitochondrial DNA metabolic process

Organism: Homo sapiens
Source: Gene Ontology annotations
Aspect: biological process
Evidence codes: IMP mutant phenotype

Any process that modulates the frequency, rate or extent of mitochondrial DNA metabolic process.

Genes annotated directly (1):
- STOX1 (storkhead box 1): involved in, IMP (occurs in trophoblast cell) PMID:24738702

Further genes annotated to more specific terms (4):
- ENDOG (endonuclease G)
- LIG3 (DNA ligase 3)
- METTL4 (methyltransferase 4, N6-adenosine)
- SSBP1 (single stranded DNA binding protein 1)

Identifier: GO:1901858
Synonyms: regulation of mitochondrial DNA metabolism; regulation of mtDNA metabolic process; regulation of mtDNA metabolism
Parent terms: is a regulation of DNA metabolic process
Regulates: regulates mitochondrial DNA metabolic process
Child terms with annotated genes: regulation of mitochondrial DNA replication (4); negative regulation of mitochondrial DNA metabolic process (1); positive regulation of mitochondrial DNA metabolic process (2)
